Pongo abelii: curated Gene Ontology annotations (part 7 of 20)
Source: UniProt-GOA
Evidence codes: IC inferred by curator; IDA direct assay; ISS sequence or structural similarity; NAS non-traceable author statement; ND no data

positive regulation of Wnt signaling pathway (biological process, GO:0030177)
- SPIN1: involved in, ISS

positive regulation of acrosomal vesicle exocytosis (biological process, GO:2000368)
- HYAL3: involved in, ISS

positive regulation of actin filament polymerization (biological process, GO:0030838)
- ALOX15: involved in, ISS

positive regulation of activated T cell proliferation (biological process, GO:0042104)
- FADD: involved in, ISS

positive regulation of adaptive immune response (biological process, GO:0002821)
- FADD: involved in, ISS

positive regulation of adenosine receptor signaling pathway (biological process, GO:0060168)
- ACP3: involved in, ISS

positive regulation of angiogenesis (biological process, GO:0045766)
- DKFZp459G1317: involved in, ISS
- FGF1: involved in, ISS
- CHI3L1: involved in, ISS
- AQP1: involved in, ISS
- DKFZp469A0126: involved in, ISS

positive regulation of apoptotic process (biological process, GO:0043065)
- RNPS1: involved in, ISS
- DNAJA1: involved in, ISS
- MLLT11: involved in, ISS
- MTCH2: involved in, ISS
- CCAR2: involved in, ISS
- TMEM196: involved in, ISS
- TSC22D1: involved in, ISS
- CLIP3: involved in, ISS
- DCUN1D3: involved in, ISS
- SAP18: involved in, ISS
- FAM162A: involved in, ISS
- FLCN: involved in, ISS
- DKFZp459D206: acts upstream of or within positive effect, ISS
- TNFAIP8 (Tumor necrosis factor alpha-induced protein 8): involved in, ISS
- DKFZp468I1913: involved in, ISS PMID:10490843

positive regulation of arachidonate secretion (biological process, GO:0090238)
- PLA2R1: involved in, ISS

positive regulation of attachment of mitotic spindle microtubules to kinetochore (biological process, GO:1902425)
- KAT5: involved in, ISS

positive regulation of attachment of spindle microtubules to kinetochore (biological process, GO:0051987)
- SIRT2: involved in, ISS

positive regulation of autophagosome assembly (biological process, GO:2000786)
- SNX4: involved in, ISS

positive regulation of autophagosome maturation (biological process, GO:1901098)
- CALCOCO2 (Calcium-binding and coiled-coil domain-containing protein 2): involved in, ISS

positive regulation of autophagy (biological process, GO:0010508)
- BECN1: involved in, ISS
- PRKAA1: involved in, ISS
- KAT5: involved in, ISS
- PRKAA2: involved in, ISS
- TMEM59 (Transmembrane protein 59): involved in, ISS

positive regulation of axon extension (biological process, GO:0045773)
- SHTN1: involved in, ISS
- ZFYVE27: involved in, ISS
- RUFY3: involved in, ISS
- CDH2: involved in, ISS

positive regulation of axonogenesis (biological process, GO:0050772)
- SLITRK1 (SLIT and NTRK-like protein 1): involved in, ISS
- NRDC (Nardilysin): involved in, ISS

positive regulation of behavioral fear response (biological process, GO:2000987)
- MEF2C: involved in, ISS

positive regulation of blood pressure (biological process, GO:0045777)
- ID2: involved in, ISS

positive regulation of blood vessel endothelial cell migration (biological process, GO:0043536)
- TGFB1: involved in, ISS

positive regulation of bone mineralization (biological process, GO:0030501)
- MEF2C: involved in, ISS
- GPM6B: involved in, ISS

positive regulation of brown fat cell differentiation (biological process, GO:0090336)
- NAPEPLD: involved in, ISS

positive regulation of cAMP/PKA signal transduction (biological process, GO:0141163)
- PJA2: involved in, ISS

positive regulation of calcium ion-dependent exocytosis (biological process, GO:0045956)
- STX1A (Syntaxin-1A): involved in, ISS
- SYT10: involved in, ISS
- SCAMP5 (Secretory carrier-associated membrane protein 5): involved in, ISS

positive regulation of calcium ion-dependent exocytosis of neurotransmitter (biological process, GO:1903235)
- SYT1 (Synaptotagmin-1): involved in, ISS

positive regulation of canonical NF-kappaB signal transduction (biological process, GO:0043123)
- MAP3K13: involved in, ISS
- TRIM5: involved in, ISS
- GAPDH: involved in, ISS
- DHX15: involved in, ISS
- PBLD: involved in, ISS
- DDX1: involved in, ISS
- ATP2C1: involved in, ISS

positive regulation of canonical Wnt signaling pathway (biological process, GO:0090263)
- RNF146 (E3 ubiquitin-protein ligase RNF146): involved in, ISS
- ATP6AP2: involved in, ISS
- CCAR2: involved in, ISS
- BMAL1: involved in, ISS

positive regulation of cardiac muscle cell differentiation (biological process, GO:2000727)
- MEF2C: involved in, ISS

positive regulation of cardiac muscle cell proliferation (biological process, GO:0060045)
- MEF2C: involved in, ISS

positive regulation of cardioblast differentiation (biological process, GO:0051891)
- TGFB2: involved in, ISS

positive regulation of cartilage development (biological process, GO:0061036)
- BMPR2: involved in, ISS
- BMPR1B: involved in, ISS

positive regulation of catalytic activity (biological process, GO:0043085)
- PHACTR4: involved in, ISS

positive regulation of catecholamine secretion (biological process, GO:0033605)
- STX1A: involved in, ISS

positive regulation of cell adhesion mediated by integrin (biological process, GO:0033630)
- TGFB2: involved in, ISS

positive regulation of cell cycle (biological process, GO:0045787)
- Q5R9Q8: involved in, ISS

positive regulation of cell cycle G1/S phase transition (biological process, GO:1902808)
- PAF1: involved in, ISS

positive regulation of cell division (biological process, GO:0051781)
- FGF1: involved in, ISS
- SIRT2: involved in, ISS

positive regulation of cell growth (biological process, GO:0030307)
- DERL2: involved in, ISS
- HPN: involved in, ISS

positive regulation of cell migration (biological process, GO:0030335)
- RAP2A: involved in, ISS
- WNT5B: involved in, ISS
- FGF1: involved in, ISS
- RUFY3: involved in, ISS
- HSPA5: involved in, ISS
- ITGB1: involved in, ISS
- CPNE3: involved in, ISS
- TGFB1: involved in, ISS

positive regulation of cell motility (biological process, GO:2000147)
- CCDC25 (Coiled-coil domain-containing protein 25): involved in, ISS

positive regulation of cell population proliferation (biological process, GO:0008284)
- AKR1C3: involved in, ISS
- SLC25A5: involved in, ISS
- MARCHF7: involved in, ISS
- TGFB2: involved in, ISS
- FGF1: involved in, ISS
- ITGB1BP1: involved in, ISS
- TGFB3: involved in, ISS
- TIMP1: involved in, ISS
- DERL2: involved in, ISS
- SINHCAF: involved in, ISS
- DKFZp459D206: involved in, ISS
- SLC35F6: involved in, ISS
- CNBP: involved in, ISS
- TGFB1: involved in, ISS

positive regulation of cell-cell adhesion (biological process, GO:0022409)
- YWHAG (14-3-3 protein gamma): involved in, ISS

positive regulation of cell-substrate adhesion (biological process, GO:0010811)
- AGR2: involved in, ISS
- ALOX15: involved in, ISS

positive regulation of centriole elongation (biological process, GO:1903724)
- POC1B: involved in, ISS

positive regulation of centriole replication (biological process, GO:0046601)
- PLK4: involved in, ISS

positive regulation of chemotaxis (biological process, GO:0050921)
- RARRES2 (Retinoic acid receptor responder protein 2): involved in, ISS
- TGFB1: involved in, ISS

positive regulation of cholesterol biosynthetic process (biological process, GO:0045542)
- FGF1: involved in, ISS

positive regulation of cholesterol efflux (biological process, GO:0010875)
- APOA1 (Apolipoprotein A-I): involved in, ISS

positive regulation of chondrocyte differentiation (biological process, GO:0032332)
- LOXL2: involved in, ISS

positive regulation of circadian rhythm (biological process, GO:0042753)
- BMAL1: involved in, ISS
- KAT5: involved in, ISS
- RORC: involved in, ISS

positive regulation of collagen biosynthetic process (biological process, GO:0032967)
- TGFB3: involved in, ISS
- TGFB1: involved in, ISS

positive regulation of convergent extension involved in gastrulation (biological process, GO:1904105)
- WNT5B: involved in, ISS

positive regulation of cytokine production (biological process, GO:0001819)
- PLA2R1: involved in, ISS
- ARFGAP2: involved in, ISS
- SCAMP5: involved in, ISS

positive regulation of cytokinesis (biological process, GO:0032467)
- PKP4: involved in, ISS
- RHOA: involved in, ISS

positive regulation of cytoplasmic translation (biological process, GO:2000767)
- PKM (Pyruvate kinase PKM): involved in, ISS
- DHX9: involved in, ISS

positive regulation of dendrite morphogenesis (biological process, GO:0050775)
- CUL7: involved in, ISS

positive regulation of dendritic spine development (biological process, GO:0060999)
- FMR1: involved in, ISS

positive regulation of dopamine receptor signaling pathway (biological process, GO:0060161)
- CAV2: involved in, ISS PMID:15569306

positive regulation of double-strand break repair (biological process, GO:2000781)
- SLF2: involved in, ISS

positive regulation of double-strand break repair via homologous recombination (biological process, GO:1905168)
- RNF8: involved in, ISS
- WDR48: involved in, ISS
- KAT5: involved in, ISS
- ACTR2: involved in, ISS

positive regulation of endocytic recycling (biological process, GO:2001137)
- EHD1: involved in, ISS
- EIPR1: involved in, ISS

positive regulation of endocytosis (biological process, GO:0045807)
- CLIP3: involved in, ISS

positive regulation of endoplasmic reticulum tubular network organization (biological process, GO:1903373)
- LNPK: involved in, ISS

positive regulation of endoplasmic reticulum unfolded protein response (biological process, GO:1900103)
- PIK3R1: involved in, ISS

positive regulation of endothelial cell apoptotic process (biological process, GO:2000353)
- PRKCI: involved in, ISS
- AKR1C3: involved in, ISS
- DKFZp469A0126: involved in, ISS

positive regulation of endothelial cell chemotaxis (biological process, GO:2001028)
- MET: involved in, ISS

positive regulation of endothelial cell migration (biological process, GO:0010595)
- FGF1: involved in, ISS
- GFUS (GDP-L-fucose synthase): involved in, ISS
- ITGB1BP1: involved in, ISS
- AAMP (Angio-associated migratory cell protein): involved in, ISS

positive regulation of endothelial cell proliferation (biological process, GO:0001938)
- DKFZp459G1317: involved in, ISS
- DKFZp469A0126: involved in, ISS
- TGFBR1: involved in, ISS

positive regulation of endothelial cell-matrix adhesion (biological process, GO:1904906)
- GFUS: involved in, ISS

positive regulation of epidermal growth factor receptor signaling pathway (biological process, GO:0045742)
- TGFB1: acts upstream of, ISS

positive regulation of epithelial cell migration (biological process, GO:0010634)
- TGFB2: involved in, ISS

positive regulation of epithelial to mesenchymal transition (biological process, GO:0010718)
- TGFB2: involved in, ISS
- TGFB3: involved in, ISS
- LOXL2: involved in, ISS
- TGFB1: involved in, ISS

positive regulation of erythrocyte differentiation (biological process, GO:0045648)
- MED1 (Mediator of RNA polymerase II transcription subunit 1): involved in, ISS

positive regulation of execution phase of apoptosis (biological process, GO:1900119)
- SIRT2: involved in, ISS

positive regulation of exit from mitosis (biological process, GO:0031536)
- BIRC5: involved in, ISS

positive regulation of fat cell differentiation (biological process, GO:0045600)
- RARRES2: involved in, ISS

positive regulation of feeding behavior (biological process, GO:2000253)
- SGIP1: involved in, ISS

positive regulation of fibroblast migration (biological process, GO:0010763)
- TGFB1: involved in, ISS
- DMTN: involved in, ISS

positive regulation of fibroblast proliferation (biological process, GO:0048146)
- AQP1: involved in, ISS
- DHX9: involved in, ISS

positive regulation of filopodium assembly (biological process, GO:0051491)
- GPM6A: involved in, ISS
- FMR1: involved in, ISS

positive regulation of focal adhesion assembly (biological process, GO:0051894)
- ITGB1BP1: involved in, ISS

positive regulation of gene expression (biological process, GO:0010628)
- ACTA1: involved in, ISS (has input UniProtKB:E1C3A6)
- ACTC1: involved in, ISS (has input UniProtKB:E1C3A6)
- MEF2C: involved in, ISS
- DKFZp469E0314: involved in, ISS (has input UniProtKB:E1C3A6)
- ID2: involved in, ISS
- HPN: involved in, ISS
- TGFBR1: involved in, ISS

positive regulation of glial cell proliferation (biological process, GO:0060252)
- PRKCI: involved in, ISS

positive regulation of gluconeogenesis (biological process, GO:0045722)
- DDB1 (DNA damage-binding protein 1): involved in, ISS

positive regulation of glycolytic process (biological process, GO:0045821)
- PRKAA1: involved in, ISS
- PRKAA2: involved in, ISS

positive regulation of glycoprotein biosynthetic process (biological process, GO:0010560)
- CHP1: involved in, ISS

positive regulation of growth hormone receptor signaling pathway (biological process, GO:0060399)
- MBD5: involved in, ISS

positive regulation of heart contraction (biological process, GO:0045823)
- TGFB2: involved in, ISS

positive regulation of hepatocyte proliferation (biological process, GO:2000347)
- HPN: involved in, ISS

positive regulation of hippo signaling (biological process, GO:0035332)
- AARS1: involved in, ISS

positive regulation of hypoxia-inducible factor-1alpha signaling pathway (biological process, GO:1902073)
- RWDD3 (RWD domain-containing protein 3): involved in, ISS

positive regulation of immunoglobulin production (biological process, GO:0002639)
- PHB2: involved in, ISS
- DNAJB9: involved in, ISS

positive regulation of inflammatory response (biological process, GO:0050729)
- NAPEPLD: involved in, ISS

positive regulation of inhibitory synapse assembly (biological process, GO:1905704)
- CLSTN3: involved in, ISS

positive regulation of integrin biosynthetic process (biological process, GO:0045726)
- TGFB2: acts upstream of, ISS

positive regulation of interferon-alpha production (biological process, GO:0032727)
- DHX9: involved in, ISS

positive regulation of interferon-beta production (biological process, GO:0032728)
- DHX35: involved in, ISS
- DHX9: involved in, ISS

positive regulation of interleukin-1 beta production (biological process, GO:0032731)
- TRIM16: involved in, ISS

positive regulation of interleukin-1 production (biological process, GO:0032732)
- TMED10: involved in, ISS

positive regulation of interleukin-17 production (biological process, GO:0032740)
- OPA1: involved in, ISS
- TGFB1: involved in, ISS

positive regulation of interleukin-2 production (biological process, GO:0032743)
- ANXA1: involved in, ISS

positive regulation of interleukin-6 production (biological process, GO:0032755)
- DHX35: involved in, ISS
- DHX9: involved in, ISS

positive regulation of interleukin-8 production (biological process, GO:0032757)
- CHI3L1: involved in, ISS

positive regulation of intracellular protein transport (biological process, GO:0090316)
- RAB29: involved in, ISS
- RUFY3: involved in, ISS
- OAZ2 (Ornithine decarboxylase antizyme 2): involved in, ISS

positive regulation of intracellular signal transduction (biological process, GO:1902533)
- FGF1: involved in, ISS

positive regulation of intralumenal vesicle formation (biological process, GO:1905367)
- PLD3: involved in, ISS

positive regulation of intrinsic apoptotic signaling pathway (biological process, GO:2001244)
- BECN1: involved in, ISS

positive regulation of intrinsic apoptotic signaling pathway by p53 class mediator (biological process, GO:1902255)
- PDCD5 (Programmed cell death protein 5): involved in, ISS

positive regulation of isotype switching (biological process, GO:0045830)
- TFRC: involved in, ISS
- HMCES: involved in, ISS

positive regulation of isotype switching to IgA isotypes (biological process, GO:0048298)
- TGFB1: involved in, ISS

positive regulation of keratinocyte differentiation (biological process, GO:0045618)
- TRIM16: involved in, ISS

positive regulation of lamellipodium assembly (biological process, GO:0010592)
- ACTR3: involved in, ISS
- ACTR2: involved in, ISS

positive regulation of lipoprotein transport (biological process, GO:0140077)
- PGRMC1: involved in, ISS

positive regulation of mRNA catabolic process (biological process, GO:0061014)
- GTPBP1: involved in, ISS
- PNPT1: involved in, ISS

positive regulation of mRNA splicing, via spliceosome (biological process, GO:0048026)
- SNW1: involved in, ISS
- CELF4 (CUGBP Elav-like family member 4): involved in, ISS

positive regulation of macroautophagy (biological process, GO:0016239)
- SESN2: involved in, ISS

positive regulation of macrophage apoptotic process (biological process, GO:2000111)
- MEF2C: involved in, ISS

positive regulation of maintenance of mitotic sister chromatid cohesion (biological process, GO:0034184)
- SLF2: involved in, ISS

positive regulation of meiotic nuclear division (biological process, GO:0045836)
- SIRT2: involved in, ISS

positive regulation of membrane protein ectodomain proteolysis (biological process, GO:0051044)
- NRDC: involved in, ISS

positive regulation of memory T cell differentiation (biological process, GO:0043382)
- PCK1: involved in, ISS

positive regulation of miRNA catabolic process (biological process, GO:2000627)
- PNPT1: involved in, ISS

positive regulation of miRNA-mediated gene silencing (biological process, GO:2000637)
- PUM1: involved in, ISS
- FMR1: involved in, ISS

positive regulation of microtubule nucleation (biological process, GO:0090063)
- HSPA1 (Heat shock 70 kDa protein 1): involved in, ISS

positive regulation of mitochondrial DNA replication (biological process, GO:0090297)
- SSBP1 (Single-stranded DNA-binding protein, mitochondrial): involved in, ISS

positive regulation of mitochondrial RNA catabolic process (biological process, GO:0000962)
- PNPT1: involved in, ISS

positive regulation of mitochondrial depolarization (biological process, GO:0051901)
- MLLT11: involved in, ISS

positive regulation of mitochondrial fission (biological process, GO:0090141)
- MIEF2: involved in, ISS
- MIEF1: involved in, ISS

positive regulation of mitochondrial fusion (biological process, GO:0010636)
- MIEF1: involved in, ISS

positive regulation of mitochondrial translation (biological process, GO:0070131)
- COA3: involved in, ISS
- RMND1 (Required for meiotic nuclear division protein 1 homolog): involved in, ISS
- NGRN: involved in, ISS

positive regulation of mitophagy (biological process, GO:1901526)
- SLC25A5: involved in, ISS

positive regulation of mitotic cell cycle (biological process, GO:0045931)
- BIRC5: involved in, ISS

positive regulation of mitotic sister chromatid segregation (biological process, GO:0062033)
- KAT5: involved in, ISS

positive regulation of myelination (biological process, GO:0031643)
- NRDC: involved in, ISS

positive regulation of myoblast differentiation (biological process, GO:0045663)
- MEF2C: involved in, ISS
- KAT5: involved in, ISS

positive regulation of myoblast fusion (biological process, GO:1901741)
- EHD1: involved in, ISS

positive regulation of myotube differentiation (biological process, GO:0010831)
- MMP14: involved in, ISS

positive regulation of neural precursor cell proliferation (biological process, GO:2000179)
- NAP1L1 (Nucleosome assembly protein 1-like 1): involved in, ISS

positive regulation of neurogenesis (biological process, GO:0050769)
- SNW1: involved in, ISS
- NAP1L1: involved in, ISS

positive regulation of neuron apoptotic process (biological process, GO:0043525)
- TGFB2: involved in, ISS

positive regulation of neuron differentiation (biological process, GO:0045666)
- MEF2C: involved in, ISS

positive regulation of neuron migration (biological process, GO:2001224)
- SHTN1: involved in, ISS

positive regulation of neuron projection development (biological process, GO:0010976)
- PRKCI: involved in, ISS
- SNX3: involved in, ISS

positive regulation of non-canonical NF-kappaB signal transduction (biological process, GO:1901224)
- PHB2: involved in, ISS

positive regulation of non-canonical Wnt signaling pathway (biological process, GO:2000052)
- WNT5B: involved in, ISS

positive regulation of norepinephrine secretion (biological process, GO:0010701)
- STX1A: involved in, ISS

positive regulation of nuclear-transcribed mRNA catabolic process, deadenylation-dependent decay (biological process, GO:1900153)
- PABPC1: involved in, ISS

positive regulation of nuclear-transcribed mRNA poly(A) tail shortening (biological process, GO:0060213)
- PABPC1: involved in, ISS

positive regulation of oligodendrocyte differentiation (biological process, GO:0048714)
- ZNF365: involved in, ISS

positive regulation of oocyte maturation (biological process, GO:1900195)
- SIRT2: involved in, ISS

positive regulation of osteoblast differentiation (biological process, GO:0045669)
- MEF2C: involved in, ISS

positive regulation of p38MAPK cascade (biological process, GO:1900745)
- PJA2: involved in, ISS

positive regulation of peptide hormone secretion (biological process, GO:0090277)
- ILDR1: acts upstream of or within, ISS

positive regulation of phagocytosis (biological process, GO:0050766)
- APOA1: involved in, ISS
- APOA2 (Apolipoprotein A-II): involved in, ISS

positive regulation of phosphatidylinositol 3-kinase/protein kinase B signal transduction (biological process, GO:0051897)
- AKR1C3: involved in, ISS (happens during cellular response to prostaglandin D stimulus)
- TGFB2: involved in, ISS
- ITGB1BP1: involved in, ISS
- BTBD10 (BTB/POZ domain-containing protein 10): involved in, ISS
- CHI3L1: involved in, ISS

positive regulation of phospholipid efflux (biological process, GO:1902995)
- APOA1: involved in, ISS

positive regulation of plasminogen activation (biological process, GO:0010756)
- HPN: involved in, ISS

positive regulation of platelet-derived growth factor receptor signaling pathway (biological process, GO:0010641)
- DKFZp469A0126: involved in, ISS

positive regulation of pro-B cell differentiation (biological process, GO:2000975)
- NUDT21: involved in, ISS

positive regulation of programmed cell death (biological process, GO:0043068)
- TSC22D1: acts upstream of, ISS

positive regulation of proteasomal protein catabolic process (biological process, GO:1901800)
- FMR1: involved in, ISS

positive regulation of proteasomal ubiquitin-dependent protein catabolic process (biological process, GO:0032436)
- ZER1 (Protein zer-1 homolog): involved in, ISS
- CSNK1D: involved in, ISS
- SIRT2: involved in, ISS
- SOCS4: involved in, ISS

positive regulation of protein acetylation (biological process, GO:1901985)
- BMAL1: involved in, ISS

positive regulation of protein catabolic process (biological process, GO:0045732)
- RHBDD1: involved in, ISS PMID:18953687; involved in, ISS PMID:22624035
- OAZ2: involved in, ISS

positive regulation of protein export from nucleus (biological process, GO:0046827)
- RBM22: involved in, ISS

positive regulation of protein import into nucleus (biological process, GO:0042307)
- HDAC3: involved in, ISS
- RBM22: involved in, ISS
- PIK3R1: involved in, ISS
- TGFB1: involved in, ISS

positive regulation of protein localization (biological process, GO:1903829)
- CDH1: involved in, ISS
- MAPRE1: involved in, ISS
- CDH2: involved in, ISS

positive regulation of protein localization to cell cortex (biological process, GO:1904778)
- GNAI1: involved in, ISS

positive regulation of protein localization to nucleus (biological process, GO:1900182)
- SESN2: involved in, ISS
- CDK5RAP3: involved in, ISS

positive regulation of protein localization to plasma membrane (biological process, GO:1903078)
- CLIP3: involved in, ISS
- ITGB1: involved in, ISS

positive regulation of protein metabolic process (biological process, GO:0051247)
- TGFB1: involved in, ISS

positive regulation of protein neddylation (biological process, GO:2000436)
- DCUN1D3: involved in, ISS
- DCUN1D5: involved in, ISS

positive regulation of protein phosphorylation (biological process, GO:0001934)
- HDAC3: involved in, ISS
- CLIP3: involved in, ISS
- RARRES2: involved in, ISS

positive regulation of protein polyubiquitination (biological process, GO:1902916)
- MARCHF7: involved in, ISS

positive regulation of protein processing (biological process, GO:0010954)
- RHBDD1: involved in, ISS

positive regulation of protein processing in phagocytic vesicle (biological process, GO:1903923)
- MYH9: involved in, ISS (has input collagen type I trimer)

positive regulation of protein secretion (biological process, GO:0050714)
- TGFB2: involved in, ISS
- TMED10: involved in, ISS

positive regulation of protein serine/threonine kinase activity (biological process, GO:0071902)
- RHOA: involved in, ISS

positive regulation of protein sumoylation (biological process, GO:0033235)
- RWDD3: involved in, ISS

positive regulation of protein targeting to membrane (biological process, GO:0090314)
- ITGB1BP1: involved in, ISS
- CHP1: involved in, ISS
- MIEF2: involved in, ISS
- C2CD5: involved in, ISS
- MIEF1: involved in, ISS
- PDZK1 (Na(+)/H(+) exchange regulatory cofactor NHE-RF3): involved in, ISS

positive regulation of protein transport (biological process, GO:0051222)
- CHP1: involved in, ISS

positive regulation of protein ubiquitination (biological process, GO:0031398)
- HDAC3: involved in, ISS
- CDK5RAP3: involved in, ISS
- UBQLN1: involved in, ISS

positive regulation of protein-containing complex assembly (biological process, GO:0031334)
- RHOC: involved in, ISS
- SLF2: involved in, ISS
- TGFB1: involved in, ISS

positive regulation of pyroptotic inflammatory response (biological process, GO:0140639)
- ZDHHC5 (Palmitoyltransferase ZDHHC5): involved in, ISS
- GBP1: involved in, ISS
- ZDHHC9 (Palmitoyltransferase ZDHHC9): involved in, ISS

positive regulation of reactive oxygen species metabolic process (biological process, GO:2000379)
- AKR1C3: involved in, ISS

positive regulation of receptor internalization (biological process, GO:0002092)
- ARRB2 (Beta-arrestin-2): involved in, ISS
- FMR1: involved in, ISS
- PICK1: involved in, ISS

positive regulation of receptor signaling pathway via JAK-STAT (biological process, GO:0046427)
- CAMK2A: involved in, ISS
- DKFZp468D0111: involved in, ISS

positive regulation of receptor-mediated endocytosis (biological process, GO:0048260)
- SGIP1: involved in, ISS

positive regulation of regulatory T cell differentiation (biological process, GO:0045591)
- KAT5: involved in, ISS

positive regulation of release of cytochrome c from mitochondria (biological process, GO:0090200)
- MLLT11: involved in, ISS
- FAM162A: involved in, ISS

positive regulation of release of sequestered calcium ion into cytosol (biological process, GO:0051281)
- DKFZp459C1015: involved in, ISS

positive regulation of response to cytokine stimulus (biological process, GO:0060760)
- DHX9: involved in, ISS

positive regulation of reticulophagy (biological process, GO:0140501)
- CDK5RAP3: involved in, ISS

positive regulation of retinoic acid receptor signaling pathway (biological process, GO:0048386)
- TRIM16: involved in, ISS

positive regulation of retrograde axon cargo transport (biological process, GO:2001019)
- RUFY3: involved in, ISS

positive regulation of retrograde transport, endosome to Golgi (biological process, GO:1905281)
- EIPR1: involved in, ISS

positive regulation of ruffle assembly (biological process, GO:1900029)
- NDEL1: involved in, ISS
- FAM98A: involved in, ISS

positive regulation of saliva secretion (biological process, GO:0046878)
- AQP1: involved in, ISS

positive regulation of secretion (biological process, GO:0051047)
- RHBDD1: involved in, ISS PMID:22624035

positive regulation of signal transduction by p53 class mediator (biological process, GO:1901798)
- RPL11: involved in, ISS
- CDK5RAP3: involved in, ISS
- PDCD5: involved in, ISS

positive regulation of skeletal muscle acetylcholine-gated channel clustering (biological process, GO:1904395)
- MESD: involved in, ISS

positive regulation of skeletal muscle cell differentiation (biological process, GO:2001016)
- MEF2C: involved in, ISS
- BMAL1: involved in, ISS

positive regulation of skeletal muscle tissue development (biological process, GO:0048643)
- MEF2C: involved in, ISS

positive regulation of smooth muscle cell proliferation (biological process, GO:0048661)
- ID2: involved in, ISS

positive regulation of smoothened signaling pathway (biological process, GO:0045880)
- ARRB2: involved in, ISS
- KIF3A: involved in, ISS
- ULK4 (Inactive serine/threonine-protein kinase ULK4): involved in, ISS
- ARMC9: involved in, ISS
- CCDC66: involved in, ISS
- STK36: involved in, ISS

positive regulation of sodium:proton antiporter activity (biological process, GO:0032417)
- CHP1: involved in, ISS

positive regulation of sprouting angiogenesis (biological process, GO:1903672)
- PKM: involved in, ISS
- FGF1: involved in, ISS

positive regulation of stem cell differentiation (biological process, GO:2000738)
- MTCH2: involved in, ISS
- NUDT21: involved in, ISS

positive regulation of stress fiber assembly (biological process, GO:0051496)
- ITGB1BP1: involved in, ISS

positive regulation of stress-activated MAPK cascade (biological process, GO:0032874)
- TGFB2: involved in, ISS
- TAOK3: involved in, ISS

positive regulation of superoxide anion generation (biological process, GO:0032930)
- TGFB1: involved in, ISS

positive regulation of synaptic transmission (biological process, GO:0050806)
- LGI1 (Leucine-rich glioma-inactivated protein 1): involved in, ISS

positive regulation of synaptic transmission, glutamatergic (biological process, GO:0051968)
- CCL2 (C-C motif chemokine 2): involved in, ISS

positive regulation of thyroid hormone generation (biological process, GO:2000611)
- PAX8: involved in, ISS
- HPN: involved in, ISS

positive regulation of timing of catagen (biological process, GO:0051795)
- TGFB2: involved in, ISS

positive regulation of toll-like receptor 2 signaling pathway (biological process, GO:0034137)
- PJA2: involved in, ISS

positive regulation of toll-like receptor 7 signaling pathway (biological process, GO:0034157)
- RSAD2: involved in, ISS

positive regulation of toll-like receptor 9 signaling pathway (biological process, GO:0034165)
- RSAD2: involved in, ISS
